# Coffin-Siris syndrome 6

Organism: Xenopus tropicalis
Source: Alliance of Genome Resources disease annotations
Evidence codes: IEA electronic annotation

A Coffin-Siris syndrome that is characterized by short stature, sparse hair, mild to severe intellectual disability, coarse facial features, and variable behavioral anomalies and that has material basis in heterozygous mutation in the ARID2 gene on chromosome 12q12.

Associated genes (1):
- arid2 (AT-rich interaction domain 2): implicated via orthology, IEA based on ARID2 (Hsa)

Identifier: DOID:0080297
Synonyms: ARID2-RELATED BAFOPATHY; ARID2-RELATED CONDITION; ARID2-RELATED DISORDERS; CSS6
Parent terms: is a Coffin-Siris syndrome
